embryonic/larval corpus cardiacum innervating neuron
Drosophila melanogaster, Alliance of Genome Resources curated wild-type expression

Any neuron (FBbt:00005106) that is part of some larval nervous system (FBbt:00001911) and overlaps some embryonic/larval corpus cardiacum (FBbt:00001726).

Identifier: FBbt:00007460
Parent terms: is a larval neuron
Child terms with annotated genes: larval Eh neurosecretory neuron (6); larval PTTH neuron of pars lateralis (8); larval corpus cardiacum-innervating Hugin neuron (5); larval Dh44 neuron of pars intercerebralis (1); larval subesophageal Capability neuron (4); larval ipc-1 neuron (4); larval corazonin neuron of pars lateralis (1); larval insulin secreting cell of pars intercerebralis (30)

Genes expressed here (1):
- TrpA1 (Transient receptor potential cation channel A1): (wandering third instar larval stage, in situ reporter) PMID:15681611

Further genes annotated to more specific terms (49):
- E2f1 (E2F transcription factor 1)
- Pdf (Pigment-dispersing factor)
- Tbh (Tyramine beta hydroxylase)
- CCAP (Crustacean cardioactive peptide)
- Ptth (Prothoracicotropic hormone)
- Lkr (Leucokinin receptor)
- lola (longitudinals lacking)
- Ms (Myosuppressin)
- Nak (Numb-associated kinase)
- spri (sprint)
- Lk (Leucokinin)
- ATP7 (ATP7)
- l(2)02321 (lethal (2) 02321)
- l(2)Mai179
- CenB1A (Centaurin beta 1A)
- Capa (Capability)
- Ilp1 (Insulin-like peptide 1)
- Hug (Hugin)
- ChAT (Choline acetyltransferase)
- SIFa (SIFamide)
- Lgr3 (Leucine-rich repeat-containing G protein-coupled receptor 3)
- mrt (martik)
- 5-HT1A (5-hydroxytryptamine (serotonin) receptor 1A)
- Ilp3 (Insulin-like peptide 3)
- Lk6 (Lk6 kinase)
- FMRFa (FMRFamide)
- sqz (squeeze)
- gce (germ cell-expressed bHLH-PAS)
- Vsx1 (Visual system homeobox 1)
- nmo (nemo)
- lncRNA:CR43857 (long non-coding RNA:CR43857)
- Met (Methoprene-tolerant)
- Ilp2 (Insulin-like peptide 2)
- Crz (Corazonin)
- Eip75B (Ecdysone-induced protein 75B)
- AstA-R1 (Allatostatin A receptor 1)
- Fas2 (Fasciclin 2)
- sNPF-R (short neuropeptide F receptor)
- Mi-2 (Mi-2)
- ctrip (circadian trip)
- CCHa2-R (CCHamide-2 receptor)
- amon (amontillado)
- bero (belly roll)
- ITP (Ion transport peptide)
- Ilp5 (Insulin-like peptide 5)
- Dsk (Drosulfakinin)
- Eh (Eclosion hormone)
- Dh44 (Diuretic hormone 44)
- Mob2 (Mob2)
